Organism: Homo sapiens
Source: Enrichr library Descartes Cell Types and Tissue 2021
Set type: marker genes of a cell type
Resource: https://descartes.brotmanbaty.org/bbi/human-gene-expression-during-development/

Genes (286):
COL26A1 NEURL2 SGPP2 ANKRD18A DPH6-DT CECR7 MICALL2 CDC14B PNMA8A WNK2 PKP1 EYA2 TOX3 KCNQ4 THSD7B TMEM63B COL27A1 SYNDIG1 MAP7D2 MTMR9LP ALOX12P2 SLFN12 ROBO2 PSMB11 DRP2
FAM163A ZNRF3-IT1 SH3RF3 SYNE1 CACNA1I EGFR CMYA5 UBA7 NPHS1 IL31RA RPS23P6 PGAM2 EXOC3L4 UST DNAH11 CDH3 MAPK4 PPARGC1A PRKG1 SNX29 PGBD5 CDH1 EPHA6 BMP7 OXCT1
NHS SLC6A1 KIAA1549 ENPEP PLTP PTPRF B3GALT5 CDH7 CD274 FAM156A IL1RAPL2 CCL25 EYA4 RBMS3 SLC2A12 PTPN3 MTCL1 SORCS2 FGFR2 CGNL1 STUM CNTN3 LAMC2 CLTCL1 TMEM163
KRT5 MGMT ACTA2 ZNF483 CDH4 RPS11P6 FYB2 ESRRG ZNF610 TEKTIP1 EML6 SLIT3 HSPB8 CA3 SYNPO2 ENPP3 GSTO2 SH2D4A LMO3 PTPN13 IQSEC3 RPS6KA6 KCNH7 LRRC4C FANK1
NPTX1 BNC2 EYA1 LSR CSRNP3 VWA3B EARS2 XKR4 GPHN FAT2 ADGRG2 ANKFN1 ERICH3 ENPP6 ACO1 GLB1L3 PATJ RAB25 PITRM1 SLC46A2 B3GAT2 PPP1R26 SLC46A1 LINC00173 CLVS1
C11orf16 SORBS2 OLFM1 ARHGAP42 CDS1 ABCA3 KCNQ3 BCAS4 GLI2 GABRG3 C12orf56 DGKB NBPF15 KCNIP3 RASEF CXXC4 DSC2 HS6ST2 OTUD7A SORCS1 FAS MAPK10 NPFFR2 CASC2 MIR205HG
RYR3 SLC44A3-AS1 KCTD1 KIF6 DEPTOR ASTN2 KRT19 COL17A1 AFAP1L2 PASK SLC36A1 PPP1R26-AS1 PKNOX2 CACNB2 ADARB2 C1RL-AS1 PTOV1-AS1 ANO9 ESRP1 RNF43 ACHE PLEK2 KREMEN2 CAP2 FBXO16
NTN4 ANGPT1 GHR CTSV CLIC6 LARGE2 ARHGEF4 ZNF229 ZRANB2-DT L3MBTL4 SPOCK1 PNCK MYO3A KCNJ5 CLEC2L DCDC1 TENM3 ZNF503-AS1 LINC00511 UNC5D PHACTR3 RMDN2-AS1 KANK1 MPZL2 MAPRE3
TP53I3 SDK1 ANK3 LINC00963 MYO5B IRF6 GGA2 IGDCC3 HSPA4L SHROOM3 HSD17B14 BCHE MCF2L RIPK4 FRAS1 MAP1LC3B2 UNC13C FRS3 SMC5-DT ACVR1C HSPA12A ENPP7P10 B4GALNT3 CACNB4 TRPM6
TRPM3 RMST DNAI7 SLC25A21 COL4A6 SLCO2A1 DSG3 RAB42 ZBED2 BSN FREM1 COL19A1 ATP10B SEZ6L BNIP3 MIR31HG KCNH1 EPB41L4A TLE2 TBATA GPLD1 PPFIA3 CLEC1A SCN2A FAM20A
GRIP1 EVA1A FOXN1 CYP26B1 LINC00607 MOB3B RARG SACK1B TP63 TP53AIP1 SGSM1 PRSS16 PLXDC1 FAM135B RHPN2 PTPRT ST7 MGAT4C NKAIN4 DPP6 ADAMTS17 PHKA1 SYNM PLEKHH3 FMN1
ANKRD22 FRMD1 SNX29P2 RPL23AP53 RHBDL2 PAX9 PAPLN NPM1P37 NRXN3 PYCR3 ADAMTS14

Set: Thymic epithelial cells in Thymus
